phosphatidylinositol-3,5-bisphosphate phosphatase activity
Rattus norvegicus, Gene Ontology annotations

Catalysis of the reaction: 1-phosphatidyl-1D-myo-inositol 3,5-bisphosphate + H2O = 1-phosphatidyl-1D-myo-inositol phosphate + phosphate.

Identifier: GO:0106018
Parent terms: is a phosphatidylinositol bisphosphate phosphatase activity
Child terms with annotated genes: phosphatidylinositol-3,5-bisphosphate 5-phosphatase activity (3); phosphatidylinositol-3,5-bisphosphate 3-phosphatase activity (10)
Aspect: molecular function
Evidence codes: IBA biological aspect of ancestor; IDA direct assay; ISO sequence orthology

Genes annotated directly (3):
- Mtmr6 (myotubularin related protein 6): enables, IBA; ISO
- Mtmr7 (myotubularin related protein 7): enables, IBA
- Sacm1l (SAC1 like phosphatidylinositide phosphatase): enables, IDA PMID:10887188

Further genes annotated to more specific terms (11):
Fig4, Inpp5e, Mtm1, Mtmr1, Mtmr14, Mtmr2, Mtmr3, Mtmr4, Ptprq, Synj1, Synj2
